# hexadecanal metabolic process

Organism: Gallus gallus
Source: Gene Ontology annotations
Aspect: biological process
Evidence codes: IEA electronic annotation

The chemical reactions and pathways involving hexadecanal, the C16 straight chain aldehyde.

Genes annotated directly (1):
- ALDH3A2 (aldehyde dehydrogenase 3 family member A2): involved in, IEA

Identifier: GO:0046458
Synonyms: hexadecanal metabolism
Parent terms: is a aldehyde metabolic process
